# GOBP_POSITIVE_REGULATION_OF_SMALL_GTPASE_MEDIATED_SIGNAL_TRANSDUCTION

Organism: Homo sapiens
Source: MSigDB 2026.2.Hs, GO biological process

positive regulation of small GTPase mediated signal transduction

Members (80):
NET1, PICALM, COL3A1, ARHGEF3, ALS2, FERMT2, ARHGEF15, MRAS, PIK3CB, SEMA4D, AUTS2, SYNPO2L, LRP4, F2RL1, F11R, ABRA, NGF, TGM2, TEK, WNT5A, KRAS, LPAR1, MUSK, MMD2, HRAS,
SHOC2, SRC, SNTA1, ROBO1, FXR1, PLXNB1, PPP1CA, RTN4, RASGRP1, F2R, CRK, ITGAV, APOA1, RTN4R, WHR1, CSNK1A1, LAMA1, MCF2L, MAP4K4, ARHGEF10, ADGRG1, FGF10, CCL19, ARHGEF5, NOTCH1,
ARRB1, GRB2, DAG1, RASGEF1A, SOS1, FNTA, LARGE1, PRAG1, MAPRE2, PPP1CB, RELN, ERBB2, RASGRF1, DOK7, IGF1, NRAS, ADCYAP1R1, PPP1CC, AKAP13, NOTCH2, RAC1, CCR7, PIK3CG, NTRK1, GPR55,
CDKL5, TNS3, CRKL, EPO, GPR4

Exact source: GO:0051057
